GO term: vesicle-mediated intercellular transport
Species: Gallus gallus
Database: Gene Ontology annotations
Description: A cellular transport process in which transported substances are moved in extracellular vesicles between cells; transported substances are enclosed in the vesicle lumen or located in the extracellular vesicle membrane.
Identifier: GO:0110077
Parent terms: is a intercellular transport; is a vesicle-mediated transport
Aspect: biological process
Evidence codes: ISS sequence or structural similarity

Genes annotated directly (1):
- ARC (activity regulated cytoskeleton associated protein): involved in, ISS
